regulation of cardiac cell fate specification
Rattus norvegicus, Gene Ontology annotations

Any process that modulates the frequency, rate or extent of cardiac cell fate specification.

Identifier: GO:2000043
Parent terms: is a regulation of cell fate specification; is a regulation of cardiocyte differentiation
Regulates: regulates cardiac cell fate specification
Aspect: biological process
Evidence codes: IEA electronic annotation; ISO sequence orthology

Genes annotated directly (1):
- Sox17 (SRY-box transcription factor 17): involved in, IEA; ISO
